Organism: Homo sapiens
Source: Enrichr library ARCHS4 Kinases Coexp
Set type: genes whose expression correlates most with the named gene across public RNA-seq samples
Resource: http://amp.pharm.mssm.edu/archs4

Genes (299):
ARAP2, SYNE3, PDE4B, RBL2, RNPC3, GPR65, GPBP1, CEP95, HNRNPDL, EPC1, ZNF331, VPS13B, RELT, BTG1, MAP3K1, KMT2C, EIF1B, FMNL1, USPL1, HECA, RRN3P1, HYCC2, FGD3, SRSF5, ZNF101,
RP11-564A8.8, ZDHHC17, MXD1, TANK, TUT7, DOCK8, KMT2E, KAT6A, PLEKHM1P1, MS4A3, ING3, TSC22D3, RBM6, PNPLA8, BTN3A3, FOSB, CYTH1, RAPGEF6, CHD2, GVINP1, NR4A2, SSH2, JAML, RP4-635E18.9, STK17B,
IRAK3, DENND3, EVI2A, KLF6, AC104389.1, ITGAL, AKAP13, SF3B1, ARRDC2, EIF1, RBM33, CHMP1B, CREBRF, TRIM52, CNOT6L, CHD1, RGS2, ARHGAP25, SMCHD1, ANKRD12, VPS8, ELF1, BACH1, NCKAP1L, STX11,
IL7R, AFTPH, PLCB2, ADCY7, ELMO1, RSRP1, CNTRL, ZBTB25, MAP3K2, RBM23, PTPN22, OGA, AGO4, BLTP1, YOD1, SLC25A36, RNF125, ZBTB43, CCNT2, AHSA2P, DOCK2, SLU7, JUND, XRN1, PELI1,
LYZ, JUNB, RASSF5, SARAF, JMJD1C, ANKRD28, EVI2B, FGL2, PIK3R1, CLK4, RICTOR, IL10RA, CD5, FOS, ARHGAP30, CYTIP, CXCR4, UBE2B, ADAM28, KBTBD2, KLF12, CLEC7A, TRMT9B, CD83, KDM5D,
NFKBIZ, EMB, LYST, ERN1, APBB1IP, MBNL1, HBP1, PRDM2, CEP85L, PARP8, MYLIP, RP11-488L18.4, TUT4, MARCHF1, KDM3A, CASP8, CFLAR, C9orf72, TXNIP, USP15, CTB-133G6.1, ATF7IP, CELF2, CDKN1B, CYLD,
NLRC5, CD302, GPCPD1, GPR174, SETDB2, ITSN2, MEFV, RP11-437B10.1, FNBP4, ANKRD44, MCL1, ZNF800, DNAH1, SMG1P2, BRWD1, CLEC12A, SLFN12L, DOCK10, PTPRC, GNA13, SNX20, CTD-2207O23.3, NAIP, RBM5, ZFAND5,
SULT1C4, TAGAP, SPG11, ZEB2, RESF1, ATXN7, RP11-686D22.10, FYB1, RBM39, RNF103, RIPOR2, PPIP5K2, FGD2, JAK3, KANSL1, RCSD1, TNFAIP3, SP100, CCDC88B, BAZ2B, PLXNC1, UHRF2, DDX3X, NLRC3, LY9,
BTG2, ITGA4, ATOSA, RASSF1, CDC42SE1, KLHL24, CD53, TMC8, TRIM38, RASGEF1B, MIER1, ARHGAP4, SNRK, PER1, CLEC2D, RP11-434I12.5, RP11-632K20.7, CTD-2370N5.3, ARHGEF1, OGT, EZH1, PIK3CD, RP13-93L13.1, DDX3Y, MDM4,
IFRD1, N4BP2L2, ATM, JAK1, CSRNP1, RASA2, ARID4A, DUSP10, PNISR, CTSS, DAZAP2, JUN, MORC3, ARHGAP15, CARD8, BTN3A1, SRGN, SEMA4D, VPS13C, FLI1, RASGRP2, PPP1R15A, PTPRE, AOAH, ATAD2B,
KDM7A, PARVG, MAP3K8, RASSF2, NLRP1, ARHGAP9, HERC1, HSPA1A, TET2, PCF11, SOS2, PARP15, STX7, TMEM131L, ZFP36, MS4A6A, LMBR1L, INPP5D, DENND4A, HLA-E, LCP2, H3-3B, PSTPIP1, BCL11B, CLEC2B,
YPEL5, IKZF1, TBC1D15, SLC12A6, SORL1, FAM107B, DOCK11, UTY, HCLS1, DNAJB14, DDX17, AKNA, TMEM154, STK4, DCP1A, ARID4B, KLF2, WIPF1, GOLGA8B, USP4, TTC14, ITK, ZNF292, ZBTB1

Set: CLK1 human kinase ARCHS4 coexpression
